GO term: negative regulation of proteasomal protein catabolic process
Species: Drosophila melanogaster
Database: Gene Ontology annotations
Description: Any process that stops, prevents or reduces the frequency, rate or extent of proteasomal protein catabolic process.
Identifier: GO:1901799
Synonyms: down regulation of proteasomal protein catabolic process; down regulation of proteasome-mediated protein catabolic process; down regulation of proteasome-mediated protein catabolism; down-regulation of proteasomal protein catabolic process; down-regulation of proteasome-mediated protein catabolic process; down-regulation of proteasome-mediated protein catabolism
Parent terms: is a negative regulation of protein catabolic process; is a regulation of proteasomal protein catabolic process
Regulates: negatively regulates proteasomal protein catabolic process
Child terms with annotated genes: negative regulation of proteasomal ubiquitin-dependent protein catabolic process (13); negative regulation of ERAD pathway (2)
Aspect: biological process
Evidence codes: IBA biological aspect of ancestor; IDA direct assay

Genes annotated directly (2):
- mTor (mechanistic Target of rapamycin): involved in, IDA PMID:21951762
- PI31 (Proteasome inhibitor 31 kDa): involved in, IBA

Further genes annotated to more specific terms (15):
CkIIalpha, lncRNA:Vinr, hpRNA:CR33940, CG14105, Usp14, CSN4, mir-306, Usp47, Svip, CSN5, hpRNA:CR32205, mir-79, eIF3h, CG8209, crb
